GO0050661 nadp binding
Homo sapiens, miEAA, miRWalk GO mature

microRNAs (54):
- hsa-miR-186-5p
- hsa-miR-766-3p
- hsa-miR-92b-3p
- hsa-miR-125b-5p
- hsa-miR-324-3p
- hsa-miR-125a-5p
- hsa-miR-96-5p
- hsa-miR-19b-3p
- hsa-miR-215-5p
- hsa-miR-1-3p
- hsa-miR-92a-3p
- hsa-miR-296-3p
- hsa-miR-183-5p
- hsa-miR-342-5p
- hsa-miR-29b-3p
- hsa-miR-320a-3p
- hsa-miR-192-5p
- hsa-miR-155-5p
- hsa-miR-106b-3p
- hsa-miR-29b-2-5p
- hsa-miR-877-3p
- hsa-miR-423-5p
- hsa-miR-671-5p
- hsa-miR-25-3p
- hsa-miR-17-3p
- hsa-miR-644a
- hsa-miR-23b-3p
- hsa-miR-149-5p
- hsa-miR-501-5p
- hsa-let-7e-5p
- hsa-miR-181b-5p
- hsa-miR-181a-5p
- hsa-miR-504-5p
- hsa-miR-331-3p
- hsa-miR-30b-5p
- hsa-miR-30a-5p
- hsa-miR-744-5p
- hsa-miR-769-3p
- hsa-miR-18a-3p
- hsa-let-7b-5p
- hsa-miR-124-3p
- hsa-miR-26a-5p
- hsa-miR-17-5p
- hsa-miR-34a-5p
- hsa-miR-484
- hsa-miR-15b-5p
- hsa-miR-339-5p
- hsa-miR-615-3p
- hsa-miR-1229-3p
- hsa-miR-29c-3p
- hsa-miR-93-5p
- hsa-miR-106b-5p
- hsa-miR-335-5p
- hsa-miR-26b-5p
